Gene list: PMC4288261 F2
Species: Homo sapiens
Database: Enrichr library PFOCR Pathways 2023
Study: PMC4288261
Set type: genes read from a pathway figure of a published paper
Resource: https://pfocr.wikipathways.org/

Genes (11):
ITK GRB2 LCK FOS CSK CD3E CD28 FYN REL JUN PLCG2
